# MIER1

Organism: Homo sapiens
Source: miEAA, NPInter mature

microRNAs (36):
hsa-miR-148b-3p, hsa-miR-4275, hsa-miR-187-3p, hsa-miR-152-3p, hsa-miR-607, hsa-miR-130a-3p, hsa-miR-148a-3p, hsa-miR-517c-3p, hsa-miR-4264, hsa-miR-520d-3p, hsa-miR-555, hsa-miR-1256, hsa-miR-3133, hsa-miR-548c-3p, hsa-miR-1324, hsa-miR-524-3p, hsa-miR-3148, hsa-miR-30e-3p, hsa-miR-641, hsa-miR-454-3p, hsa-miR-301a-3p, hsa-miR-186-3p, hsa-miR-4295, hsa-miR-875-3p, hsa-miR-1283,
hsa-miR-3156-5p, hsa-miR-3140-3p, hsa-miR-3666, hsa-miR-22-3p, hsa-miR-140-3p, hsa-miR-513a-3p, hsa-miR-590-3p, hsa-miR-517-5p, hsa-miR-1299, hsa-miR-130b-3p, hsa-miR-301b-3p
